Organism: Homo sapiens
Source: Harmonizome dataset GO Biological Process Annotations 2023
Set type: biological process
Association: gene-biological process associations from curated gene annotations
Measurement: association by literature curation

Genes (11):
- ACVR1 (activin A receptor type 1)
- TGFB2 (transforming growth factor beta 2)
- NOTCH2 (notch receptor 2)
- ISL1 (ISL LIM homeobox 1)
- SOX4 (SRY-box transcription factor 4)
- GATA4 (GATA binding protein 4)
- NKX2-5 (NK2 homeobox 5)
- ZFPM1 (zinc finger protein, FOG family member 1)
- TBX20 (T-box transcription factor 20)
- BMPR2 (bone morphogenetic protein receptor type 2)
- HEY2 (hes related family bHLH transcription factor with YRPW motif 2)

Gene set: atrial septum morphogenesis
The developmental process in which atrial septum is generated and organized. The atrial septum separates the upper chambers (the atria) of the heart from one another. (Gene Ontology, GO_0060413)
Link: http://amigo.geneontology.org/amigo/term/GO_0060413
